cobalamin metabolic process
Sus scrofa, Gene Ontology annotations

The chemical reactions and pathways involving cobalamin (vitamin B12), a water-soluble vitamin characterized by possession of a corrin nucleus containing a cobalt atom.

Identifier: GO:0009235
Synonyms: cobalamin metabolism; vitamin B12 metabolic process; vitamin B12 metabolism
Parent terms: is a tetrapyrrole metabolic process
Aspect: biological process
Evidence codes: IBA biological aspect of ancestor; IEA electronic annotation

Genes annotated directly (2):
- MMADHC (metabolism of cobalamin associated D): involved in, IEA; IBA
- MMACHC (metabolism of cobalamin associated C): involved in, IBA; IEA

Genes annotated directly: involved in, IEA (6):
- ABCD4 (ATP binding cassette subfamily D member 4)
- LOC100521743 (cubilin-like)
- LOC100523624 (methylmalonic aciduria type A protein, mitochondrial)
- MMAB (metabolism of cobalamin associated B)
- MTR (5-methyltetrahydrofolate-homocysteine methyltransferase)
- MTRR (5-methyltetrahydrofolate-homocysteine methyltransferase reductase)
